microRNA set: Katnal1
Species: Mus musculus
Database: miEAA, miRTarBase mature

microRNAs (2):
- mmu-miR-203-3p
- mmu-miR-712-5p
